Organism: Caenorhabditis elegans
Source: WormEnrichr library Coexpression Predicted GO Molecular Function 2018
Set type: genes predicted for the term from their co-expression with genes already linked to it

Genes (151):
aat-5, ace-2, aex-3, alg-1, aqp-2, ark-1, asd-2, atf-2, atf-6, atgp-1, B0198.3, best-23, blmp-1, C17H11.6, camt-1, cdk-14, ceh-20, ceh-48, ckk-1, cpna-5, daf-16, daf-19, daf-2, daf-4, dep-1,
dlk-1, dnbp-1, dpy-19, dsh-1, efn-2, egl-15, egl-19, egl-30, egl-44, elp-1, elt-3, elt-6, epc-1, etr-1, exc-7, F14B4.1, F43B10.1, fbxl-1, fos-1, gap-1, gar-3, gid-2, gon-2, gsa-1, H10E21.5,
hda-4, hif-1, his-71, inx-1, inx-10, inx-12, inx-13, inx-5, jmjd-3.1, jnk-1, kin-20, kin-29, klc-2, klp-3, kpc-1, ldb-1, let-526, let-60, let-756, lin-1, lin-14, lin-17, lin-39, lit-1, lpin-1,
mab-5, madd-2, magi-1, mak-2, mapk-15, marc-4, mef-2, mig-10, mlk-1, mnk-1, mrp-1, myrf-1, ncl-1, nhr-23, nhr-43, nhx-4, nsy-4, oga-1, osg-1, pac-1, pan-1, par-1, pat-9, pef-1, phkb-1,
pitp-1, plc-1, pmk-3, ppm-2, pros-1, ptp-3, ptrn-1, rgl-1, rgs-1, rpm-1, sek-1, sem-4, slc-25A37, slo-1, sma-6, sma-9, snf-1, soc-2, spsb-1, stn-1, strm-1, sup-12, syd-2, syd-9, sym-2,
tag-196, tax-6, tmc-2, tpa-1, tsp-14, ttx-1, ttyh-1, ugt-57, unc-103, unc-115, unc-13, unc-14, unc-16, unc-36, unc-49, unc-53, unc-68, unc-73, unc-82, unc-94, unc-96, Y67D8C.9, zak-1, ZC190.4, zfh-2,
zfp-1

Gene list: RNA polymerase II distal enhancer sequence-specific DNA binding (GO:0000980)
